PROS1 (Homo sapiens): relations recorded in MSigDB transcription factor motif sets

PROS1 has its expression controlled by CEBPA; HNF4A; SP1; STAT3; STAT5A; STAT5B.